# pre-mRNA intronic pyrimidine-rich binding

Organism: Mus musculus
Source: Gene Ontology annotations
Aspect: molecular function
Evidence codes: IEA electronic annotation; ISO sequence orthology; ISS sequence or structural similarity

Binding to a pyrimidine-rich (CU-rich) intronic sequence of a pre-messenger RNA (pre-mRNA).

Genes annotated directly (2):
- Elavl4 (ELAV like RNA binding protein 4): enables, ISS; IEA; ISO
- Rbm4 (RNA binding motif protein 4): enables, ISS; IEA; ISO

Identifier: GO:0097158
Synonyms: pre-messenger RNA intronic pyrimidine-rich binding
Parent terms: is a pre-mRNA intronic binding
